Organism: Homo sapiens
Source: Harmonizome
Statements describing functions of genes distilled from biomedical publications

CLN6, SEL1L, SYVN1 (sel1)
MPO, SLC5A1 (pipi)
PIK3R6, PLCB2, PLCB3, RASGRP4 (pi3kc)
FGFR1, IL10 (t819)
CYB5R3, CYP2E1 (methemoglobinemia)
MYC, SAE1, UBA2 (sae12)
HTT, MAPK1, MAPK3, MYT1, SH2B3 (suggesta)
FGF19, FGF21, FGF23, FGFR4, KL, KLB (betaklotho)
MIR516A1, MIR516A2, MIR525, MIR629 (mirna629)
EZH2, TAF5L (tie)
ALOX15, MIR146A, MIR155, MIRLET7I (taenia)
IL22, SOCS1, SOCS3 (socs13)
FGF1, IL6, P2RX1, PLA2G2A, TNF (suramin)
ANGPT1, ANGPT2, CRP, MIR93, VEGFA (intracardiac)
ESR1, NR0B1, NR5A1, RNF31 (rnf31; ring finger protein 31. The protein encoded by this gene contains a RING finger, a motif present in a variety of functionally distinct proteins and known to be involved in protein-DNA and protein-protein interactions. [provided by RefSeq, Jul 2008] (NCBI Entrez Gene Database, 55072))
TEK, TIE1 (tie1tie2)
CYP2D6, KCNJ2 (dysrhythmia)
HBP1, MXD1 (pah2)
ACE, CXCL12, MT-ND4, PNPLA3, TMPRSS4, UCHL1 (p0017)
SLC5A1, SLC5A10 (phlorizin; An aryl beta-D-glucoside that is phloretin attached to a beta-D-glucopyranosyl residue at position 2' via a glycosidic linkage. (Chemical Entities of Biological Interest Ontology, CHEBI_8113))
CXCL8, CXCR2, HSP90AA1 (h18)
MIR192, MIR215 (mir192215)
CDH5, CTNND1 (vec)
HLA-DQB1, HLA-DRB1 (drb11104)
HLA-DQB1, HLA-DRB1 (drb11101)
ADRA2C, CRP, LPA, ROCK1, ROCK2, SOD2 (vasospastic)
HLA-A, HLA-B, HLA-DRB1, SELPLG (a24)
NSMCE2, RAD21 (mms21)
CDH2, EMD, GJA1, LMNA, SUN1, TMPO (emd; emerin. Emerin is a serine-rich nuclear membrane protein and a member of the nuclear lamina-associated protein family. It mediates membrane anchorage to the cytoskeleton. Dreifuss-Emery muscular dystrophy is an X-linked inherited degenerative myopathy resulting from mutation in the emerin gene. [provided by RefSeq, Jul 2008] (NCBI Entrez Gene Database, 2010))
AKR1C1, AKR1C3 (pe2)

Collection: GeneRIF Biological Term Annotations
